DLX2 (distal-less homeobox 2)
Homo sapiens, ChEA3 tissue library, pancreas

Content: genes co-expressed with the factor in samples of this tissue

Co-expressed genes (300):
GBX2, ZIC5, SLC35F2, LRFN1, MELK, TYMS, ZIC2, CENPI, GRHPR, TRIP13, CABYR, CTPS1, SPAG5, TPX2, RP1-302G2.5, ERCC6L, ESX1, ANLN, HASPIN, ECT2, PRR35, RACGAP1, POLR1E, ALYREF, OSR2,
BUB1B, RP11-145E5.5, PLK1, RBM24, DDIAS, CDC7, DLX4, HMX2, BIRC5, KIF4A, KIF23, ARHGAP29, FBXO17, CDCA5, PCOLCE2, BUB1, NSUN2, RUMY4, RGS20, SPDL1, PITX3, VAX1, PRAME, RUMY2, ARHGAP11A,
AKT2, CRIM1, NCAPH, TEX15, U2AF2, ETV5, RP11-381E24.4, CIP2A, TIMM50, HMX3, RUMY1, NEMP1, ATIC, BNIP3P11, SUPT5H, B4GALNT1, FOXO1B, KIF2C, HOXC10, CHEK1, SBK3, TBX1, ZNHIT6, DEPDC1, DDX43,
FKBP1A, DLX1, KPNB1, CSPG5, H3P4, SGO2, HOXB7, CDC20, SNX18P7, RP11-55J15.2, CCNE1, MED29, CDC25A, SH2D5, MSH2, NF2, NCAPD3, EPB41L2, ORC1, GINS1, MRPL12, UTP14A, CDCA4, CCT6A, RP11-126O22.1,
WDR75, MYBL1, PLK4, CEP55, SHCBP1, RAD54B, CBL, CDCA8, C1QL4, GNG13, PGAM1, RRS1, CDCA7, CYP4F22, HJURP, MCTS2, MCOLN2, PRRT4, PRC1, NDC80, KIF11, DTL, MCM2, USP39, PAF1,
LLNLR-304A6.2, EMD, C12orf56, CD109, CENPO, CENPA, KIF25, CEND1, KCNQ5, CBX3, MICB, FBXO5, TTK, DSCC1, RAD54L, TNNT1, CCT3, CDCA7L, PRIM2, HSF2BP, MRPS12, RP11-496I2.5, CCT5, NOLC1, HOXC11,
UNG, CRYAA, PRKDC, CENPH, KNL1, RUVBL1, PSRC1, CHORDC1, TOPBP1, FAM53A, LRPPRC, CGAS, KIF22, FSCN1, PPAT, CCNA2, MCM8, CSTF2, SMIM45, NUP155, PRMT3, SLC25A1P5, KHSRPP1, RP13-685P2.7, NCAPG2,
KIFC1, ATP8B3, CIMAP1D, PA2G4, MCM4, AURKA, NETO2, ZNF239, CCT4, FAM81A, TWNK, EIF4G1, MRGBP, ATF5, ARHGAP19, HOXC12, CKAP2L, AFAP1, NCAPG, POFUT1, RNASEH2A, RRM2, DPH2, NDC1, RET,
RPSAP65, ZWILCH, DUXAP8, PABIR2, HAPLN3, PTPN14, ADORA2B, DNA2, RPUSD4, TSR1, BCL2L12, FASTKD4, RBFA, IMMT, ACOT7, DKC1, CKAP5, FIGNL1, SATB2, RNF26, RFLNB, RP3-468K18.6, ELMOD1, RPA1, AUNIP,
ZNF878, DLK2, TMPO, MRPL37, ZBTB5, IPO7, RP1-85D24.1, HTR1B, BARX1, MTFR1, SAMD4B, POLQ, KREMEN2, EPOP, AC013461.1, GATA2, CIT, ESPL1, RP11-23J9.7, KIF24, XPO1, VIM, ARMC12, RAD18, CAP2,
TUBB8P2, TSSK5P, TMEM278, UCK2, MYPN, HERC4, ANAPC1, OTX1, PIMREG, TRAIP, RASSF8, PRMT5, SMC4, SLC10A4, HYLS1, PMS2, PPP2R5D, STOML2, TIMELESS, HOXC13, CYB5B, ENTR1, RP11-564D11.3, SCML2, LMNB2,
MRTO4, DPF1, RP11-126O22.10, RAD51, IFNL1, HOXC6, OIP5, NACC2, SUV39H1, EXO1, LRRC46, PGAM5, RP11-561N12.5, POLA2, ADISSP, HNRNPA2B1, GSC2, STIL, UBE2S, PNPT1, UTP18, AIFM1, SPMIP11, GEMIN4, STIP1
